Organism: Mus musculus
Source: MSigDB 2026.2.Mm, Mammalian Phenotype Ontology

Members (160):
Abcg1, Adgrf5, Akr1a1, Asah1, Asl, Atm, B3gnt6, Bach2, Bbln, Bcl3, Bcs1l, C1qtnf7, C4b, Cartpt, Ccl2, Ccr4, Cd200, Cd209b, Cd59a, Cd82, Ciita, Clcn7, Cldn18, Clec2d, Cnn2,
Cnot3, Cstb, Ctsk, Cyp19a1, Dck, Dclre1c, Dkk2, Dnm2, Dock2, Dok3, Dpp3, Dpp4, Ebf1, Ebi3, Egr1, Esr1, Fam210a, Fam3a, Farp2, Fblim1, Fgfr3, Fosl2, Ftx, Gata1, Ggt1,
Gnptab, Gpr55, Gulp1, Hfe, Hr, Hspg2, Iapp, Ibsp, Id1, Idh2, Ifih1, Ighm, Ikzf1, Il18, Il18bp, Il2rg, Il6st, Inpp4b, Inpp5d, Irak3, Irf8, Irs1, Itgb3, Itln1, Jak3,
Klf15, Lamp3, Lcn2, Ldlr, Lep, Lif, Lifr, Lilrb4a, Litaf, Lmbr1l, Lrrk1, Lsp1, Lyn, Mefv, Mexis, Mfap2, Mir122, Mitf, Mmp9, Mpz, Mtnr1a, Ncor2, Nfe2, Nfe2l2, Nfkbia,
Nfkbib, Nlrp3, Notch2, Notch3, Npc1, Ociad1, P2rx7, Pax5, Pla2g15, Plat, Pld4, Postn, Ppard, Ppt2, Prkdc, Prox1, Ptpn2, Ptpn6, Rab33b, Rad50, Rag1, Rag2, Relb, Rnf213, Runx1,
Sctr, Sfrp4, Sftpd, Sgpl1, Sh3bp2, Sirt7, Slc29a3, Smpd1, Spp1, Sqstm1, Stat1, Steap4, Stk4, Sugct, Sumf1, Tcf7, Tcirg1, Tg, Tgm2, Thbs4, Thrb, Ticam1, Tmem178, Tnfaip3, Tnfrsf11a,
Tnfrsf11b, Tnip1, Tob2, Trpv5, Tusc2, Usp21, Vcp, Wdr1, Wrn, Zfp467

Gene list: MP_INCREASED_MACROPHAGE_CELL_NUMBER
greater than the normal numbers of macrophages
Exact source: MP:0005425
